microRNA set: Bacterial invasion of epithelial cells
Species: Rattus norvegicus
Database: miEAA, KEGG mature

microRNAs (19):
rno-miR-324-5p, rno-miR-133a-5p, rno-miR-34a-5p, rno-miR-328a-3p, rno-miR-124-3p, rno-miR-23a-3p, rno-miR-29a-3p, rno-miR-200a-3p, rno-miR-30c-1-3p, rno-miR-181b-5p, rno-let-7d-3p, rno-miR-382-5p, rno-miR-384-5p, rno-miR-141-3p, rno-miR-29b-3p, rno-miR-290, rno-miR-23b-3p, rno-miR-29c-3p, rno-miR-140-3p
